Gene list: NZM3
Species: Homo sapiens
Database: Harmonizome dataset DepMap CRISPR Gene Dependency
Description: Melanoma cell line (Cancer Dependency Map)
Link: https://depmap.org/portal/cell_line/ACH-001982
Set type: cell line
Association: gene-cell line associations by sensitivity of cell line to gene knockdown
Measurement: relative cell proliferation

Genes (344):
LRRC3B, SURF1, TRPC4AP, PKP4, RAB3IL1, PROM2, PEA15, SLC25A48, TTC21A, HOXB1, SMIM20, PELI3, CFAP97, BICD2, OSCAR, GJB6, PDCD10, CBLIF, RUNX3, CBX7, OR10W1, PLAU, OCIAD1, CABP4, PRKAA2,
PET100, CHST14, XYLB, DUSP4, PSME4, GYS1, FBXL2, ATF7IP, MAP2K1, C1QL2, KIRREL2, SAXO4, ZFP91, NUBPL, CIMIP4, FGF3, HIGD1A, POMGNT2, RNF14, PCSK1, POTEM, IRF4, DPPA4, BRAF, MITF,
CTDSPL2, NDUFAF5, C8orf34, DDX31, ZNF592, ARPP21, HCCS, CCL14, TAFA1, RGS20, LMAN2L, FAM204A, ITLN2, CD1E, CCDC13, GLB1, IDH1, NDUFAF6, PITPNM3, RAPGEF4, FAM171A1, OR51F2, PPME1, TSC1, ZXDC,
NPR1, OPRK1, CD6, ABHD4, IL25, CENPU, SOX10, GATM, OPA3, ZNF506, QSOX1, ZSCAN30, COX8A, OR51A4, MAPK1, OR4D11, SCN1A, BBS1, DCAF8L2, SSTR4, CALN1, SCGB1D4, TMEM14B, COL23A1, TRARG1,
ZNF699, RP1, NDUFS6, PTEN, LPAR3, GARIN1B, DHCR7, ST6GALNAC6, SAMD4A, TNR, ACMSD, TOR1A, ZNF679, GHITM, CCDC74B, CYB5R4, ZC3H15, DMRTA2, CUX1, CYP2J2, MYBPH, C8A, GABRG3, OR2K2, SUSD5,
LRRC3C, SHROOM3, NDRG2, PPP1R1C, ERN2, ZNF479, ZIC1, LTBP1, COQ7, SIPA1L3, AQP1, PEX11B, DCAF8L1, ACKR2, UGT2B11, OR4D9, MAPKAPK5, TMEM98, PET117, ANKS6, POMC, ZC4H2, CHAT, MBD3L1, PVR,
NDUFA10, OR4C11, CD248, CNTNAP3, XRRA1, TTC31, SFTPD, KRT31, PDHB, CDH19, INSRR, NEXMIF, DLAT, C6orf136, TOMM70, PRKAB2, IBA57, COA3, DMAC2L, CNTN3, CSRNP2, SH3RF2, ESRRA, COL1A1, VPS39,
DRGX, NDUFV2, PPP2R2A, MED16, CD300E, CHN1, PNMA2, MFSD2B, ATP1A2, LGALS2, PDGFB, PSME3, GPD1L, OR4C15, NDUFAF7, IL16, RPGRIP1, TIGIT, KIF2C, SCGB3A2, ABI3, DLGAP5, CELA3A, ZNF382, AHNAK,
CD300A, ZNF225, ZFAT, POTEH, LCMT1, SFTPA1, FAM13C, ZEB2, PDSS2, LRIG2, KRTAP5-9, GPR176, COA6, PGM2L1, VCPIP1, NDUFA1, ST6GALNAC3, TRPM6, ELAVL4, ATF6B, GABRA1, SLC31A1, DENND2D, BTG1, NDUFS7,
SREK1, OR8H2, H2AC1, MPST, KCNA5, TSPYL5, ANXA9, PLXND1, FUCA1, PPM1G, ARID1A, ZNF80, RPL10L, RNF25, GADD45GIP1, PRDX3, FAM25A, OR5K1, CTSF, CEACAM8, HERC2, DCAF15, CATSPER2, TIMM8A, RBMS3,
HOXC9, KEAP1, ADGRL1, COX10, ACTG2, KCNE3, MYO5B, SLC43A2, TAGLN2, NDUFB11, CDK5RAP2, OR51I2, MAP7D1, NDUFC1, FOXN1, HSPA14, ELOA, CNOT7, PPM1H, ZMYND8, CCDC177, LTB, APC, UBL4B, OR1L3,
ERI2, OR52E4, TIMM17A, CEP85L, OR51S1, AKIRIN1, TET3, SCO2, PTP4A1, ABLIM3, SOX6, APCS, ARID5A, TBX10, SLC2A5, KRT84, ATRX, ADH1A, DNAJC13, INHA, RBM41, KIF20B, CDR2, FRRS1L, MBLAC2,
SCGB1A1, OTOG, CNOT2, VPS36, KRTAP3-1, OR5A1, ZNF286A, MYOF, CYP11A1, ASB15, POGZ, USP38, CDC50A, ARRB1, AGO3, CDK5, ZNF705G, CALML4, MAGEB2, MRPL48, HEATR3, GPBP1L1, CKB, TMEM223, ISCA1,
KRT85, NDUFAF4, EPO, F5, RNF166, MEOX1, ERICH5, SOX9, PPTC7, TMEM54, NDUFB5, PXMP4, NDUFAF3, IL12B, ALCAM, GAL3ST3, KRTAP1-4, PDSS1, ACTL8
